GO term: negative regulation of dendritic spine development
Species: Homo sapiens
Database: Gene Ontology annotations
Description: Any process that decreases the rate, frequency, or extent of dendritic spine development, the process whose specific outcome is the progression of the dendritic spine over time, from its formation to the mature structure.
Identifier: GO:0061000
Parent terms: is a negative regulation of developmental process; is a regulation of dendritic spine development
Regulates: negatively regulates dendritic spine development
Child terms with annotated genes: negative regulation of dendritic spine morphogenesis (5)
Aspect: biological process
Evidence codes: IDA direct assay; IEA electronic annotation; ISS sequence or structural similarity

Genes annotated directly (4):
- APOE (apolipoprotein E): acts upstream of or within, IDA PMID:24328732
- GRIN3A (glutamate ionotropic receptor NMDA type subunit 3A): involved in, ISS; IEA
- PTPRS (protein tyrosine phosphatase receptor type S): involved in, ISS; IEA
- SRGAP2C (SLIT-ROBO Rho GTPase activating protein 2C): involved in, IDA PMID:22559944

Further genes annotated to more specific terms (5):
NLGN1, EFNA1, GRM5, DTNBP1, NGEF
